Organism: Homo sapiens
Source: ChEA3, ARCHS4 co-expression library
Content: the 300 genes whose expression follows the factor's most closely across public RNA-seq samples

Co-expressed genes (300):
TNS1 RHOB TNS2 SORBS1 SYNPO PER1 FXYD1 FHL1 TMT1A ADH1B SYNPO2 NDRG2 GAS7 ZBTB47 NFIX MBNL2 PDE4DIP C1S C1R FOSL2 LAMA2 CYBRD1 BCL2L2 ZBTB4 NFIC
GSN GPD1L IL6ST CBX7 UBR3 HSPB6 ZCCHC24 SAMD4A SASH1 ABCA8 DAAM2 TEF MEF2D SCN1B H6PD EPAS1 KIF1C NFE2L1 SETD7 DCAF6 MTURN VPS13D ECM2 TOM1L2 PKD1
PPP3R1 TGFBR2 DDR2 SVIL KIF13A SPTBN1 LRP1 MAOB GABARAPL1 IL1R1 MAP4 HJV ANKH THRA GPIHBP1 ALDH2 RAN CRYAB CLIC5 LMOD2 CMYA5 PDLIM3 PDGFRB SPARCL1 SNTA1
DNAJB2 ACACB PLEKHM2 C1QTNF1 TACC1 SYNM OPTN NRAP JPH2 CFH SKI ATP1A2 EMP1 COL15A1 PTPRM RHOQ YPEL2 TXLNB FBXO32 SPEG PINK1 TCAP PIK3R1 OBSCN AQP1
STOM PALMD MYO18A CALCOCO1 ANGPTL2 TCEA3 RAPGEF5 DES FZD4 DAB2IP MYOM1 CRY2 MB PFKFB1 MYOT ACTN2 PFKFB3 CSRP1 TUBB HIVEP2 ATP2A2 KCNJ12 KLF13 MYOM2 PLSCR4
AOX1 MYPN SIK2 SOCS3 GLUL PYGM FOXO3 ARHGEF12 LAMB2 ABLIM3 DOCK9 COQ8A PGM5 SNED1 IRS2 LAMA4 SCN4A PHLDB1 CKMT2 CEBPD LDB3 KCNJ9 SH3D19 SUMO2 KANK2
MPRIP ARHGEF17 PPP1R3C SERPING1 MRAS MYBPC1 MYOZ1 PPP1R12B TRIM54 CORO6 PERM1 RBFOX1 ZNF106 CASQ1 CACNA1S PAICS ABLIM1 ITGA1 TNNC1 ADD1 PPP1R3A RAPGEF3 CAMTA2 SHISA4 SORT1
HDAC2 COX6A2 GPD1 MYO18B AMPD1 TPCN1 PTPRB MYF6 AHNAK PMP22 CTIF SYPL2 HIPK3 SCN4B JPT1 TRIM63 FKBP5 MGLL PXDC1 EPHX1 PDK4 KLHL38 LMOD1 SSPN SGCA
JCAD XIRP2 RYR1 RETREG1 PRNP TPPP PPTC7 PRKACA CAST ARHGEF25 ILF2 ABCA6 KCNA2 SH3PXD2A LYNX1 SPTB TMOD4 CKM GABRD FITM1 KAT2B CAMKK2 MYLK2 NNMT MAOA
SRL MYBPC2 DLC1 TNNI2 SNRPC ASB10 FYCO1 CSRNP1 PER3 TLE5 SMCO1 AOC3 SECISBP2L ANKRD23 SHANK3 GABBR1 CCT2 INPP5A MBNL1 S100A1 RPS6KA2 HHATL MYH2 PHYHIP STAC3
H2AZ1 MINK1 ATG2B SCARA5 TNXB MAPK8IP3 ZHX3 MEF2A PPFIA4 PLPP7 PLCL1 MYH7 PGAM2 MFN2 RPL3L RNASEH2A USP53 NPTN CBLN3 ADGRF5 COBL MDFIC CADPS2 KLHL41 SPSB1
SEMA3G NR1D2 CLEC3B LRRC32 NUCB1 KCTD12 JPH1 PGM1 PAFAH1B3 HSPB7 FAIM2 ATP2A1 MTSS2 AHR KIAA0513 PODN SNRPF RBM24 SMARCA2 GASK1B KLHL31 TSPAN9 FBXO40 FILIP1L PSD3

Transcription factor: KLF9 (KLF transcription factor 9)
